Organism: Candida parapsilosis CDC317
Source: Gene Ontology annotations
Aspect: molecular function
Evidence codes: IEA electronic annotation

Genes annotated directly (1):
- CKA1: enables, IEA

GO term: protein serine kinase activity
Catalysis of the reactions: ATP + protein serine = ADP + protein serine phosphate.
Identifier: GO:0106310
Synonyms: protein-serine kinase activity
Parent terms: is a protein kinase activity
